GMEB2 (glucocorticoid modulatory element binding protein 2) (part 2 of 3)
Homo sapiens, GTRD 20.06

Method: at least one ChIP-seq meta-cluster of the factor in the promoter, -1000 to +100 bp from the transcription start site

Bound genes, continued:
ENSG00000268266, ENSG00000268364, ENSG00000268400, ENSG00000268643, ENSG00000268744, ENSG00000268750, ENSG00000268790, ENSG00000268858, ENSG00000268870, ENSG00000269026, ENSG00000269038, ENSG00000269307, ENSG00000269388, ENSG00000269476, ENSG00000269533, ENSG00000269590, ENSG00000269755, ENSG00000269859, ENSG00000269921, ENSG00000270024, ENSG00000270136, ENSG00000270177, ENSG00000270316, ENSG00000270419, ENSG00000270604,
ENSG00000270673, ENSG00000270775, ENSG00000271002, ENSG00000271040, ENSG00000271099, ENSG00000271200, ENSG00000271380, ENSG00000271616, ENSG00000271741, ENSG00000271784, ENSG00000271853, ENSG00000271855, ENSG00000271857, ENSG00000271888, ENSG00000271991, ENSG00000272081, ENSG00000272086, ENSG00000272145, ENSG00000272146, ENSG00000272162, ENSG00000272172, ENSG00000272192, ENSG00000272273, ENSG00000272277, ENSG00000272410,
ENSG00000272438, ENSG00000272459, ENSG00000272525, ENSG00000272556, ENSG00000272617, ENSG00000272645, ENSG00000272662, ENSG00000272663, ENSG00000272677, ENSG00000272679, ENSG00000272693, ENSG00000272721, ENSG00000272741, ENSG00000272752, ENSG00000272762, ENSG00000272772, ENSG00000272822, ENSG00000272853, ENSG00000272888, ENSG00000272896, ENSG00000272916, ENSG00000272967, ENSG00000272980, ENSG00000272994, ENSG00000273004,
ENSG00000273015, ENSG00000273154, ENSG00000273155, ENSG00000273184, ENSG00000273189, ENSG00000273217, ENSG00000273269, ENSG00000273299, ENSG00000273345, ENSG00000273432, ENSG00000273724, ENSG00000273734, ENSG00000274086, ENSG00000274259, ENSG00000274322, ENSG00000274430, ENSG00000274605, ENSG00000274760, ENSG00000274874, ENSG00000274922, ENSG00000275198, ENSG00000275294, ENSG00000275395, ENSG00000275645, ENSG00000275646,
ENSG00000276302, ENSG00000276418, ENSG00000276528, ENSG00000276609, ENSG00000276784, ENSG00000276805, ENSG00000277142, ENSG00000277460, ENSG00000277599, ENSG00000277602, ENSG00000277782, ENSG00000277830, ENSG00000278013, ENSG00000278050, ENSG00000278144, ENSG00000278773, ENSG00000278952, ENSG00000279048, ENSG00000279114, ENSG00000279140, ENSG00000279259, ENSG00000279283, ENSG00000279306, ENSG00000279407, ENSG00000279446,
ENSG00000279491, ENSG00000279539, ENSG00000279584, ENSG00000279602, ENSG00000279609, ENSG00000279613, ENSG00000279660, ENSG00000279691, ENSG00000279692, ENSG00000279742, ENSG00000279753, ENSG00000279799, ENSG00000279809, ENSG00000279865, ENSG00000279886, ENSG00000279901, ENSG00000279988, ENSG00000280129, ENSG00000280161, ENSG00000280187, ENSG00000280277, ENSG00000280331, ENSG00000280367, ENSG00000280440, ENSG00000280530,
ENSG00000280571, ENSG00000280671, ENSG00000281010, ENSG00000281311, ENSG00000281501, ENSG00000282278, ENSG00000282682, ENSG00000282827, ENSG00000282836, ENSG00000282870, ENSG00000283208, ENSG00000283321, ENSG00000283352, ENSG00000283411, ENSG00000283515, ENSG00000283549, ENSG00000283563, ENSG00000283635, ENTPD1-AS1, ENTPD3-AS1, ENTPD4, ENTPD5, ENTPD6, ENTPD7, ENTR1,
ENTREP3, ENY2, EOLA1, EOLA1-DT, EOLA2, EOLA2-DT, EP300, EP400, EP400P1, EPAS1, EPB41L4B, EPC1-AS1, EPC2, EPCIP-AS1, EPDR1, EPG5, EPHA4, EPHB4, EPHX2, EPM2A-DT, EPM2AIP1, EPN1, EPOR, EPRS1, EPS8,
ERAL1, ERBB2, ERC1, ERCC1, ERCC5, ERCC6L, ERCC6L2, ERCC6L2-AS1, ERF, ERG28, ERGIC2, ERH, ERI1, ERI2, ERI3, ERICH1, ERLEC1, ERLIN1, ERLIN2, ERMARD, ERMP1, ERP29, ERP44, ERRFI1, ERVK3-1,
ESCO1, ESCO2, ESF1, ESPL1, ESPN, ESR2, ESRP2, ESRRA, ESS2, ESYT1, ESYT2, ETF1, ETFBKMT, ETFDH, ETFRF1, ETHE1, ETNK1, ETNK1-DT, ETS2, ETV2, ETV3, ETV5, EVA1A, EVI5L, EWSAT1,
EXD1, EXD2, EXO1, EXOC1, EXOC2, EXOC4, EXOC5, EXOC6B, EXOC7, EXOC8, EXOSC1, EXOSC2, EXOSC3, EXOSC4, EXOSC5, EXOSC6, EXOSC7, EXOSC8, EXOSC9, EXT1, EXTL2, EXTL3, EYA3, EZH1, F2,
F2R, F2RL1, F3, FAABTP, FAAH, FAAP100, FAAP20, FAAP24, FABP1, FABP5, FABP5P3, FADD, FADS1, FADS2, FAF1, FAF2, FALEC, FAM110A, FAM114A2, FAM117A, FAM117B, FAM120B, FAM131A, FAM133B, FAM135A,
FAM13A, FAM151B, FAM151B-DT, FAM162A, FAM168A, FAM168B, FAM174C, FAM185A, FAM187A, FAM193A, FAM193B, FAM199X, FAM20C, FAM216A, FAM217B, FAM219B, FAM21EP, FAM220A, FAM222A, FAM222B, FAM227B, FAM228B, FAM53A, FAM76A, FAM76B,
FAM86B3P, FAM86C1P, FAM8A1, FAN1, FANCA, FANCB, FANCD2, FANCE, FANCL, FAR2, FARP2, FARS2, FARSA, FARSB, FASTK, FASTKD1, FASTKD2, FASTKD3, FASTKD4, FASTKD5, FAU, FBF1, FBH1, FBL, FBXL12,
FBXL13, FBXL14, FBXL17, FBXL18, FBXL19, FBXL19-AS1, FBXL20, FBXL5, FBXL8, FBXL9P, FBXO15, FBXO21, FBXO22, FBXO24, FBXO25, FBXO30, FBXO31, FBXO33, FBXO34, FBXO34-AS1, FBXO36, FBXO38, FBXO4, FBXO42, FBXO43,
FBXO45, FBXO46, FBXO48, FBXO5, FBXO6, FBXO7, FBXO8, FBXO9, FBXW11, FBXW2, FBXW5, FBXW7, FBXW8, FBXW9, FCHO1, FCHO2, FCHSD1, FCHSD2, FCSK, FDFT1, FDPS, FDX2, FDXACB1, FDXR, FEM1A,
FEM1B, FEM1C, FEN1, FENDRR, FERMT1, FGA, FGD4, FGD5-AS1, FGD6, FGF9, FGFR1, FGFR1OP2, FGFR4, FHIP1A, FHIP1A-DT, FHIP1B, FHL1P1, FIBCD1, FIBP, FICD, FIG4, FIGNL1, FIP1L1, FIRRM, FIS1,
FITM2, FIZ1, FKBP14, FKBP15, FKBP1A, FKBP2, FKBP3, FKBP4, FKBP9, FLAD1, FLCN, FLJ30679, FLJ38576, FLNC-AS1, FLOT1, FLT3LG, FLYWCH1, FLYWCH2, FMC1, FMC1-LUC7L2, FMNL2, FMNL3, FMO5, FMR1, FMR1-AS1,
FN1, FN3K, FNDC11, FNDC3A, FNIP1, FNIP2, FNTA, FNTB, FO704657.1, FOCAD-AS1, FOS, FOSB, FOSL1, FOSL2, FOXA1, FOXA3, FOXJ3, FOXK2, FOXM1, FOXN2, FOXN3, FOXO3, FOXQ1, FOXRED1, FOXRED2,
FPGT, FPGT-TNNI3K, FRA10AC1, FRAT1, FRAT2, FRG1, FRG1-DT, FRG1CP, FRG1HP, FRMD4B, FRMD5, FRMD6, FRMD8, FRRS1, FRS2, FRS3, FRYL, FSD1L, FSIP1, FSTL3, FTCDNL1, FTH1, FTO, FTSJ1, FTSJ3,
FUBP1, FUBP3, FUCA2, FUS, FUT4, FUZ, FXN, FXR2, FXYD5, FYCO1, FYTTD1, FZD1, FZD3, FZD5, FZR1, G2E3, G3BP1, G3BP2, G6PC3, GAB1, GABARAP, GABARAPL1, GABARAPL2, GABPA, GABPB1,
GABPB2, GABRE, GAD1, GADD45A, GADD45B, GAK, GALE, GALK2, GALM, GALNS, GALNT10, GALT, GAN, GANAB, GANC, GAPDH, GAPVD1, GAR1, GAR1-DT, GARIN5A, GARS1, GART, GAS5, GATAD2A, GATAD2B,
GATB, GATC, GBA1, GBA2, GBF1, GCAT, GCC1, GCC2, GCDH, GCFC2, GCH1, GCLC, GCLM, GCN1, GCNT1, GDF15, GDF9, GDI1, GDI2, GDPD1, GDPGP1, GEM, GEMIN2, GEMIN4, GEMIN6,
GEMIN8, GEN1, GET1, GET4, GFI1B, GFM1, GFM2, GFOD2, GFPT1, GFUS, GGA1, GGA3, GGCX, GGH, GGNBP2, GGPS1, GGT7, GHITM, GID4, GID8, GIGYF2, GIHCG, GIN1, GINS1, GINS2,
GINS3, GINS4, GIPC1, GIPC2, GIT2, GJA3, GK, GK5, GLA, GLB1L, GLCCI1, GLCE, GLE1, GLG1, GLI4, GLIPR1L2, GLIS2, GLMN, GLO1, GLOD4, GLRA1, GLRX2, GLRX3, GLRX5, GLS,
GLTC1, GLTP, GLUD1P2, GLUD1P3, GLYCTK, GLYR1, GMCL1, GMEB1, GMEB2, GMFG, GMNN, GMPPB, GNA11, GNA13, GNAS, GNB1, GNB1-DT, GNB1L, GNB2, GNE, GNL2, GNL3, GNL3L, GNPDA2, GNPNAT1,
GNPTG, GNS, GOLGA1, GOLGA3, GOLGA5, GOLGA7, GOLGA8A, GOLGB1, GOLPH3, GOLPH3L, GOLT1A, GON4L, GON7, GORAB, GORAB-AS1, GORASP2, GOSR1, GPALPP1, GPAM, GPANK1, GPAT4, GPATCH11, GPATCH3, GPATCH4, GPATCH8,
GPBP1, GPBP1L1, GPCPD1, GPD1L, GPHN, GPHRA, GPHRB, GPI, GPKOW, GPN1, GPN2, GPN3, GPR108, GPR137C, GPR160, GPR180, GPR3, GPR63, GPRC5B, GPRC5C, GPRC5D-AS1, GPS1, GPS2, GPSM2, GPSM3,
GPT, GPT2, GPX4, GRB2, GRB7, GREB1, GRHPR, GRK4, GRK6, GRM1, GRM2, GRN, GRPEL1, GRPEL2, GRWD1, GSDMD, GSE1, GSK3A, GSK3B-DT, GSPT1, GSS, GSTCD, GSTZ1, GSX1, GTF2A1,
GTF2A1-AS1, GTF2A2, GTF2B, GTF2E1, GTF2E2, GTF2F1, GTF2H1, GTF2H2C, GTF2H3, GTF2H4, GTF2H5, GTF2I, GTF2IP12, GTF2IRD1P1, GTF3A, GTF3C2, GTF3C2-AS2, GTF3C3, GTF3C5, GTF3C6, GTPBP2, GTPBP3, GTPBP4, GTPBP6, GTPBP8,
GTSE1, GTSE1-DT, GUCD1, GUF1, GUK1, GUSB, GUSBP1, GUSBP11, GVQW3, GXYLT1, GYG1, GYS1, GZF1, H1-10, H1-9P, H2AC11, H2AC15, H2AC17, H2AC20, H2AC6, H2AC8, H2AJ, H2AX, H2AZ1, H2AZ2,
H2AZ2-DT, H2BC11, H2BC15, H2BC17, H2BC21, H2BC5, H2BC6, H2BC8, H2BC9, H3-3B, H3C12, H4C11, H4C16, H4C2, H4C3, H4C4, H4C5, H6PD, HAAO, HACD2, HACD3, HACE1, HACL1, HACL2, HADH,
HADHA, HADHB, HAPSTR1, HARBI1, HARS1, HARS2, HASPIN, HAT1, HAUS1, HAUS2, HAUS3, HAUS4, HAUS6, HAUS8, HAVCR2, HAX1, HBS1L, HCCS, HCCS-DT, HCFC1R1, HCG18, HCG27, HDAC1, HDAC11, HDAC11-AS1,
HDAC2, HDAC3, HDAC4, HDAC4-AS1, HDAC5, HDDC3, HDGF, HDHD5, HDHD5-AS1, HDLBP, HEATR1, HEATR5A, HEATR5A-DT, HEATR5B, HEBP2, HECTD1, HECTD4, HECW1, HEG1, HELB, HELQ, HEMK1, HEMK2, HENMT1, HERC1,
HERC2P2, HERC5, HERPUD1, HERPUD2, HERPUD2-AS1, HES1, HES4, HEXA, HEXA-AS1, HEXD, HEXIM1, HEXIM2, HEY2, HEY2-AS1, HGD, HGH1, HGS, HHAT, HIBADH, HIBCH, HIF1A, HIF1A-AS3, HIF1AN, HIGD1A, HIGD2A,
HIGD2B, HILPDA, HILPDA-AS1, HINFP, HINT1, HINT3, HIP1, HIPK1, HIPK1-AS1, HIPK3, HIRA, HIRIP3, HIST1H3B, HIST1H3C, HIVEP3, HK1, HK2, HLTF, HM13, HMBOX1, HMCES, HMG20A, HMG20B, HMGA1, HMGB1,
HMGB2, HMGB3P22, HMGCL, HMGCR, HMGCS1, HMGN2, HMGN3, HMGN4, HMGXB3, HMGXB4, HMMR, HMOX1, HMOX2, HNF4G, HNMT, HNRNPA0, HNRNPA1, HNRNPA2B1, HNRNPAB, HNRNPC, HNRNPD, HNRNPF, HNRNPH2, HNRNPH3, HNRNPK,
HNRNPL, HNRNPLL, HNRNPM, HNRNPR, HNRNPU, HNRNPUL1, HNRNPUL2, HNRNPUL2-BSCL2, HOMER1, HOMEZ, HOOK1, HOOK2, HOOK3, HOTAIRM1, HOXA-AS3, HOXA1, HOXA10, HOXA13, HOXA4, HOXA5, HOXD8, HP1BP3, HPF1, HPS3, HPS4,
HPS5, HPS6, HPSE, HRAS, HRH1, HROB, HS1BP3, HS2ST1, HS3ST1, HS3ST3B1, HS6ST1, HSBP1, HSCB, HSD11B1L, HSD11B2, HSD17B1-AS1, HSD17B10, HSD17B12, HSD17B4, HSD17B6, HSD17B7, HSDL1, HSDL2, HSF1, HSF2,
HSF2BP, HSF4, HSP90AA1, HSP90B1, HSPA13, HSPA14, HSPA2, HSPA2-AS1, HSPA4, HSPA5, HSPA5-DT, HSPA8, HSPA9, HSPB6, HSPBAP1, HSPBP1, HSPD1, HSPE1, HSPE1-MOB4, HSPG2, HSPH1, HTATSF1, HTD2, HTR5A, HTRA2,
HTT, HTT-AS, HUS1, HUWE1, HYAL2, HYAL3, HYPK, IARS1, IBA57, IBA57-DT, ICA1, ICAM4-AS1, ICAM5, ICE1, ICE2, ID1, IDE, IDH1, IDH3B, IDH3G, IDI1, IDS, IER2, IER3IP1, IER5,
IFI27L1, IFNGR1, IFRD1, IFRD2, IFT122, IFT140, IFT172, IFT20, IFT27, IFT38, IFT52, IFT54, IFT56, IFT70A, IFT70B, IFT74, IFT74-AS1, IFT80, IFT88, IFTAP, IGF1R, IGF2BP1, IGF2BP3, IGHMBP2, IGSF9,
IKBIP, IKBKB, IKBKB-DT, IKZF3, IKZF4, IKZF5, IL12A-AS1, IL17RB, IL18R1, IL20RA, IL23A, IL4I1, IL4R, IL5, IL5RA, IL6R, IL6ST, IL6ST-DT, IL7, ILF2, ILF3, ILF3-DT, ILK, ILRUN, ILRUN-AS1,
IMMP1L, IMMT, IMP4, IMPA1, IMPACT, IMPDH2, INAFM1, INCENP, ING1, ING2, ING3, ING4, ING5, INHBE, INIP, INKA2, INKA2-AS1, INO80, INO80B, INO80B-WBP1, INO80C, INO80E, INPP5A, INPP5F, INPP5K,
INSIG1, INSIG1-DT, INSIG2, INSR, INTS1, INTS10, INTS11, INTS12, INTS13, INTS14, INTS2, INTS3, INTS4, INTS5, INTS7, INTS9, INVS, IP6K2, IPMK, IPO11, IPO13, IPO4, IPO5, IPO7, IPO8,
IPO9, IPO9-AS1, IPPK, IQCB1, IQCC, IQCE, IQCH, IQCH-AS1, IQCK, IQGAP1, IQGAP3, IQSEC1, IRAG1-AS1, IRAK4, IREB2, IRF2, IRF2-DT, IRF2BP1, IRF2BP2, IRF3, IRF6, IRF9, IRS1, ISCA1, ISCU,
ISG15, ISG20L2, ISL1, ISL1-DT, ISL2, IST1, ISY1, ISY1-RAB43, ITFG2-AS1, ITGA6, ITGA7, ITGA9-AS1, ITGAE, ITGB1, ITGB1-DT, ITGB1BP1, ITGB3BP, ITGB5, ITK, ITM2B, ITPR1, ITPR1-DT, ITPRIP, ITSN2, IVNS1ABP,
IWS1, IZUMO4, JADE1, JAG1, JAK2, JARID2, JARID2-AS1, JKAMP, JMJD1C, JMJD4, JMJD6, JMY, JOSD1, JOSD2, JPT1, JPT2, JPX, JRK, JSRP1, JTB, JTB-DT, JUN, JUNB, JUND, JUP,
KANSL1, KANSL2, KANSL3, KAT14, KAT5, KAT6A, KAT6B, KAT7, KAT8, KATNA1, KATNAL1, KATNAL2, KATNB1, KATNBL1, KAZALD1, KAZALD1-DT, KBTBD2, KBTBD3, KBTBD4, KBTBD6, KBTBD6-DT, KBTBD7, KBTBD8, KCNAB2, KCNC3,
KCNG3, KCNH6, KCNIP2, KCNIP2-AS1, KCNK1, KCNK12, KCNK5, KCNK6, KCNQ1OT1, KCTD11, KCTD13, KCTD16, KCTD18, KCTD2, KCTD21, KCTD21-AS1, KCTD5, KCTD7, KCTD9, KDELR2, KDF1, KDM1A, KDM1B, KDM2A, KDM3A,
KDM4B, KDM4C, KDM4D, KDM5A, KDM5B, KDM6A, KDM7A, KDM7A-DT, KDM8, KDSR, KEAP1, KGD4, KHDC4, KHDRBS1, KHK, KHSRP, KIAA0232, KIAA0586, KIAA0753, KIAA0825, KIAA1143, KIAA1191, KIAA1328, KIAA1586, KIAA1958,
KIAA2013, KICS2, KIF11, KIF14, KIF15, KIF16B, KIF18A, KIF18B, KIF1B, KIF20B, KIF22, KIF23, KIF23-AS1, KIF27, KIF2A, KIF2C, KIF3A, KIF3C, KIF4A, KIF9, KIFAP3, KIFC1, KIFC2, KIZ, KLC1,
KLC2, KLC4, KLF10, KLF11, KLF13, KLF2, KLF2-DT, KLF4, KLF6, KLHDC1, KLHDC10, KLHDC3, KLHDC4, KLHL11, KLHL12, KLHL18, KLHL20, KLHL24, KLHL27, KLHL28, KLHL32, KLHL35, KLHL7, KLLN, KLRG1,
KMT2A, KMT2B, KMT2C, KMT2E, KMT5A, KMT5B, KMT5C, KNL1, KNOP1, KPNA1, KPNA2, KPNA3, KPNA5, KPNB1, KPNB1-DT, KPTN, KRABD2, KRAS, KRIT1, KRR1, KRT10, KRT10-AS1, KRT8, KRTCAP2, KSR1,
KTI12, KTN1, KTN1-AS1, KXD1, KYAT1, KYAT3, L2HGDH, L3HYPDH, L3MBTL2, LACC1, LACTB, LACTB2, LACTB2-AS1, LAMB1, LAMP1, LAMTOR1, LAMTOR2, LAMTOR3, LAMTOR5, LAMTOR5-AS1, LANCL2, LAP3, LAPTM4A, LARP1, LARP4B,
LARP7, LARS2, LAS1L, LASP1, LATS2, LBHD1, LBR, LCA5L, LCDR, LCK, LCLAT1, LCMT1, LCMT1-AS1, LCMT2, LCOR, LCORL, LDAH, LDB1, LDHA, LEF1-AS1, LEKR1, LEMD2, LEMD3, LENG1, LENG8,
LENG8-AS1, LEO1, LEPROTL1, LETM1, LETMD1, LGALS3BP, LGMN, LGR5, LGR6, LHPP, LIAS, LIG1, LIG4, LIMA1, LIMS1, LIN37, LIN54, LIN9, LINC00467, LINC00471, LINC00513, LINC00574, LINC00652, LINC00662, LINC00667,
LINC00680, LINC00869, LINC00881, LINC00886, LINC00941, LINC01101, LINC01126, LINC01128, LINC01132, LINC01134, LINC01159, LINC01270, LINC01273, LINC01275, LINC01359, LINC01409, LINC01431, LINC01547, LINC01558, LINC01569, LINC01572, LINC01623, LINC01962, LINC01970, LINC02028,
LINC02166, LINC02202, LINC02268, LINC02321, LINC02453, LINC02482, LINC02569, LINC02777, LINC02846, LINC02851, LINC02987, LINC03009, LINC03011, LINC03040, LINC03052, LINC03065, LINC03100, LINC03146, LIPT1, LIPT2, LIPT2-AS1, LIX1L-AS1, LLGL1, LLGL2, LLPH,
LLPH-DT, LMAN1, LMAN2, LMAN2L, LMBR1L, LMBRD1, LMBRD2, LMCD1, LMF1, LMF2, LMLN, LMNA, LMNB2, LMNTD2, LMO3, LMO7, LMTK2, LNC-LBCS, LNCOC1, LNP1, LNPK, LOC100130612, LOC100288637, LOC100289230, LOC100505942,
LOC100506235, LOC100507053, LOC100652758, LOC100996437, LOC100996660, LOC101926907, LOC101927572, LOC101927609, LOC101927687, LOC101927702, LOC101927993, LOC101928053, LOC101929566, LOC101929609, LOC102724594, LOC105274304, LOC105369167, LOC105369728, LOC105370103, LOC105370532, LOC105370921, LOC105371062, LOC105371083, LOC105372165, LOC105372295,
LOC105372430, LOC105372480, LOC105373496, LOC105377329, LOC107984643, LOC107986277, LOC122526780, LOC124900192, LOC124900193, LOC124900275, LOC124900306, LOC124900339, LOC124900375, LOC124901355, LOC124901405, LOC124901619, LOC124902280, LOC124902453, LOC124903031, LOC124903667, LOC124903931, LOC124904048, LOC124904154, LOC124904522, LOC124904642,
LOC124906892, LOC124907725, LOC127814295, LOH12CR2, LONP1, LONP2, LONRF1, LPCAT1, LPCAT2, LPCAT3, LPCAT4, LPXN, LRCH4, LRFN4, LRIF1, LRIG1, LRIG2, LRIG2-DT, LRIG3, LRIG3-DT, LRMDA, LRP11, LRP12, LRP2BP, LRP4-AS1,
LRP6, LRPPRC, LRR1, LRRC1, LRRC14, LRRC23, LRRC27, LRRC28, LRRC37A3, LRRC37A5P, LRRC40, LRRC41, LRRC45, LRRC47, LRRC51, LRRC57, LRRC59, LRRC61, LRRC8A, LRRFIP2, LRRIQ3, LRSAM1, LRWD1, LSG1, LSM10,
LSM12, LSM14A, LSM14B, LSM2, LSM4, LSM5, LSM7, LSR, LTA4H, LTAP1, LTBP3, LTN1, LTO1, LTV1, LUC7L, LUC7L2, LUC7L3, LUZP1, LYAR, LYPD5, LYPLA1, LYPLA2, LYPLAL1, LYPLAL1-DT, LYRM1,
LYRM2, LYRM4, LYSET, LYSMD1, LYSMD3, LYST, LZIC, LZTR1, LZTS3, M6PR, MACO1, MACROD1, MACROD2, MAD1L1, MAD2L1, MAD2L1BP, MAD2L2, MADCAM1, MAEA, MAF1, MAFA, MAFB, MAGEF1, MAGI1, MAGI3,
MAGIX, MAGOH, MAGOH-DT, MAGOHB, MAIP1, MAK16, MALAT1, MALSU1, MALT1, MAML1, MAML3, MAMSTR, MAN1A1, MAN1A2, MAN1B1, MAN1B1-DT, MAN2A2, MAN2C1, MANBAL, MANEA, MANEA-DT, MANF, MAP1A, MAP1LC3A, MAP1LC3B,
MAP2K1, MAP2K2, MAP2K3, MAP2K7, MAP3K1, MAP3K10, MAP3K11, MAP3K12, MAP3K13, MAP3K2, MAP3K3, MAP3K4, MAP3K7, MAP3K8, MAP3K9, MAP3K9-DT, MAP4, MAP4K3, MAP4K3-DT, MAP4K5, MAP7, MAP7-AS1, MAPDA, MAPK1, MAPK14,
MAPK1IP1L, MAPK6, MAPK6-DT, MAPK7, MAPK8, MAPK8IP2, MAPKAP1, MAPKAPK5, MAPKAPK5-AS1, MAPKBP1, MAPRE1, MAPRE2, MARCHF2, MARCHF3, MARCHF4, MARCHF5, MARCHF6, MARCHF6-DT, MARCHF7, MARCHF8, MARCOL, MARF1, MARK3, MARS1, MARS2,
MARVELD1, MAST4, MASTL, MAT2A, MAT2B, MATCAP1, MATCAP2, MATN1-AS1, MAU2, MAX, MAZ, MBD1, MBD2, MBD3, MBD4, MBD5, MBD6, MBIP, MBLAC2, MBOAT2, MBOAT7, MBTD1, MBTPS1, MBTPS2, MCAT,
MCCC2, MCEE, MCF2L2, MCFD2, MCM10, MCM2, MCM3, MCM3AP, MCM3AP-AS1, MCM4, MCM7, MCM8, MCM8-AS1, MCMBP, MCMDC2, MCOLN1, MCPH1, MCPH1-DT, MCRIP1, MCRIP2, MCRS1, MCTS1, MCTS2, MDC1, MDFI,
MDFIC, MDH1, MDH1B, MDH2, MDM2, MDM4, MDN1, MDP1, MEA1, MEAF6, MEAK7, MECOM, MECP2, MECR, MED1, MED11, MED15, MED15P9, MED16, MED18, MED19, MED20, MED22, MED23, MED24,
MED25, MED26, MED27, MED29, MED30, MED4, MED6, MED7, MED8, MEF2A, MEGF8, MEGF9, MEIS1, MEIS2, MELK, MEMO1, MEN1, MEPCE, MESD, MET, METAP1, METAP2, METTL15, METTL18, METTL21A,
METTL22, METTL23, METTL25, METTL25B, METTL26, METTL2A, METTL2B, METTL3, METTL4, METTL5, METTL6, METTL8, METTL9, MEX3A, MEX3C, MFAP1, MFAP3, MFF, MFF-DT, MFN1, MFN2, MFSD1, MFSD11, MFSD12, MFSD8,
MGA, MGAT1, MGAT2, MGAT4B, MGME1, MGMT, MGRN1, MGST3, MHENCR, MIA2, MIA2-AS1, MIA3, MIB2, MICA, MICAL2, MICB, MICOS10, MICOS10-DT, MICOS13, MICU2, MIDEAS, MIEF1, MIEF2, MIER1, MIF4GD,
MIF4GD-DT, MIGA1, MIGA2, MIIP, MIMS1, MINDY1, MINDY2, MINDY2-DT, MINK1, MIPEP, MIPEPP3, MIR1302-3, MIR132, MIR153-1, MIR1538, MIR17HG, MIR2113HG, MIR22HG, MIR3124, MIR3178, MIR3180-4, MIR3180-5, MIR3181, MIR3188, MIR3189,
MIR320A, MIR3678, MIR375, MIR378D2HG, MIR3912, MIR3913-1, MIR3928, MIR3936HG, MIR4258, MIR4449, MIR4453HG, MIR4470, MIR4479, MIR4512, MIR4515, MIR4519, MIR4522, MIR4638, MIR4674, MIR4727, MIR4733, MIR4754, MIR4757, MIR4783, MIR4795,
MIR4999, MIR5091, MIR5093, MIR5188, MIR548AW, MIR5696, MIR6089, MIR616, MIR618, MIR638, MIR6781, MIR6790, MIR6853, MIR7-3, MIR7-3HG, MIR762HG, MIR933, MIRLET7I, MIRLET7IHG, MIS12, MIS18A, MIS18BP1, MISFA, MISO1, MITD1,
MITF, MIX23, MIXL1, MKKS, MKLN1, MKLN1-AS, MKNK1, MKNK2, MKRN1, MKRN2, MKS1, MLEC, MLF1, MLF1-DT, MLH1, MLH3, MLLT1, MLLT10, MLLT3, MLST8, MLX, MLXIP, MMACHC, MMADHC, MMP15,
MMP24OS, MMS22L, MMUT, MND1, MNMIP1, MNS1, MNT, MNX1, MOAP1, MOB3A, MOB4, MOCS1, MOCS2, MOCS2-DT, MOGAT1, MOGS, MON1B, MON2, MORC2, MORC3, MORC4, MORF4L1, MORF4L2, MORN1, MORN2,
MORN4, MORN5, MOSPD2, MOSPD3, MPC1, MPC2, MPDU1, MPDU1-AS1, MPHOSPH10, MPHOSPH6, MPHOSPH8, MPHOSPH9, MPI, MPLKIP, MPND, MPPE1, MPRIP, MPV17, MPV17L2, MRE11, MRFAP1, MRFAP1L1, MRFAP1L2, MRI1, MRM1,
MRM2, MRM3, MRNIP, MRNIP-DT, MRPL1, MRPL11, MRPL12, MRPL13, MRPL14, MRPL16, MRPL17, MRPL18, MRPL19, MRPL2, MRPL20, MRPL20-AS1, MRPL21, MRPL22, MRPL24, MRPL27, MRPL28, MRPL3, MRPL30, MRPL33, MRPL34,
MRPL35, MRPL36, MRPL37, MRPL38, MRPL39, MRPL4, MRPL40, MRPL42, MRPL44, MRPL45, MRPL46, MRPL47, MRPL48, MRPL49, MRPL50, MRPL51, MRPL52, MRPL53, MRPL54, MRPL55, MRPL57, MRPL58, MRPS10, MRPS11, MRPS12,
MRPS14, MRPS15, MRPS16, MRPS17, MRPS18A, MRPS18B, MRPS18C, MRPS2, MRPS21, MRPS23, MRPS24, MRPS25, MRPS26, MRPS27, MRPS28, MRPS31, MRPS33, MRPS35, MRPS5, MRPS7, MRRF, MRTFA, MRTO4, MSANTD4, MSH2,
MSH3, MSH5, MSH5-SAPCD1, MSH6, MSL2, MSL3P1, MSMO1, MSRB1, MST1, MST1R, MSTO1, MSX2, MTA2, MTARC2, MTBP, MTCH1, MTCH2, MTCL2, MTCO3P12, MTCP1, MTERF2, MTERF3, MTERF4, MTF1, MTF2,
MTFR1L, MTFR2, MTG1, MTG2, MTHFD1, MTHFD1L, MTHFD2, MTHFR, MTHFS, MTHFSD, MTIF2, MTIF3, MTLN, MTM1, MTMR12, MTMR14, MTMR4, MTMR9, MTNAP1, MTO1, MTOR, MTRES1, MTRF1, MTRF1L, MTRFR,
MTRR, MTTP, MTUS1, MTUS1-DT, MTX2, MTX3, MUL1, MUS81, MUTYH, MVB12A, MVD, MVK, MXD1, MXD3, MXD4, MXI1, MXRA7, MYADM, MYBL1, MYBL2, MYCBP2, MYCL, MYDGF, MYG1, MYH10,
MYH14, MYH9, MYH9-DT, MYL11, MYL12-AS1, MYL12A, MYL12B, MYL5, MYL6B, MYLIP, MYO18A, MYO19, MYO6, MYO9A, MYO9B, MYOM2, MYORG, MYPOP, MYSM1, MZF1, MZT1, MZT2A, MZT2B, N4BP1, N4BP2,
N4BP2L2, NAA20, NAA35, NAA40, NAA50, NAA60, NAA80, NAB2, NABP1, NABP2, NACA, NADK, NADK2, NADSYN1, NAE1, NAF1, NAGA, NAGK, NAGLU, NAGPA, NAIF1, NAMPT, NAMPT-AS1, NANS, NAP1L1,
NAP1L4, NAPA, NAPB, NAPEPLD, NAPG, NAPRT, NARF, NARF-AS2, NARS1, NARS2, NAT10, NAT9, NAXD, NBEAL1, NBEAL2, NBN, NBPF11, NBPF25P, NBR1, NBR2, NCAPD2, NCAPD3, NCAPG, NCAPG2, NCAPH,
NCAPH2, NCBP1, NCBP2, NCBP2AS2, NCBP3, NCEH1, NCK1, NCK1-DT, NCKAP5L, NCKIPSD, NCOA3, NCOA5, NCOA7, NCSTN, NDC1, NDC80, NDE1, NDEL1, NDFIP2, NDFIP2-AS1, NDRG1, NDST2, NDUFA10, NDUFA12, NDUFA13,
NDUFA3, NDUFA5, NDUFA7, NDUFA8, NDUFAB1, NDUFAF1, NDUFAF3, NDUFAF4, NDUFAF5, NDUFAF6, NDUFB1, NDUFB10, NDUFB2, NDUFB2-AS1, NDUFB5, NDUFB6, NDUFB7, NDUFB8, NDUFB9, NDUFC2, NDUFC2-KCTD14, NDUFS1, NDUFS2, NDUFS3, NDUFS5,
NDUFS6, NDUFS7, NDUFS8, NDUFV1, NDUFV1-DT, NDUFV2, NDUFV2-AS1, NDUFV3, NEAT1, NECAB3, NECAP1, NECTIN1, NECTIN3, NEDD1, NEDD4L, NEIL1, NEIL2, NEK1, NEK2, NEK4, NEK8, NELFA, NELFB, NELFE, NEMF,
NEMP1, NEMP2, NEMP2-DT, NEPRO-AS1, NET1, NEU1, NEURL2, NEURL4, NF1, NF2, NFASC, NFAT5, NFATC2IP, NFATC3, NFE2L1, NFE2L1-DT, NFE2L2, NFIA, NFIC, NFIL3, NFIX, NFKB2, NFKBIB, NFKBID, NFKBIL1,
NFRKB, NFS1, NFX1, NFXL1, NFYA, NFYB, NFYC, NGDN, NGLY1, NHEJ1, NHERF1, NHLRC1, NHLRC2, NHLRC3, NHP2, NIBAN2, NICOL1, NIF3L1, NIFK-AS1, NIN, NINL, NIP7, NIPA2, NIPSNAP1, NIPSNAP2,
NIT1, NKAIN4, NKAP, NKAPP1, NKD1, NKILA, NKIRAS1, NKIRAS2, NKTR, NKX3-2, NKX6-1, NLE1, NLK, NLRP14, NMD3, NME1, NME1-NME2, NME6, NME7, NMNAT1, NMRAL1, NMRK1, NMT1, NMU, NNT,
NOA1, NOAZFP, NOB1, NOC2L, NOC3L, NOC4L, NOCT, NOD1, NOL10, NOL11, NOL12, NOL3, NOL6, NOL7, NOL8, NOL9, NOLC1, NOM1, NOMO1, NOMO2, NOMO3, NOP10, NOP14, NOP16, NOP2,
NOP53, NOP58, NOP9, NORAD, NOSIP, NOTCH1, NPAT, NPEPPS, NPEPPSP1, NPHP3, NPHP3-ACAD11, NPHP3-AS1, NPHP4, NPIPB2, NPL, NPLOC4, NPM1, NPRL2, NPRL3, NPTN, NPW, NQO2, NQO2-AS1, NR0B2, NR1D1,
NR1D2, NR1H2, NR1H3, NR2C1, NR2C2, NR2F2, NR2F6, NR3C1, NR4A1, NR4A2, NR4A3, NR6A1, NRARP, NRAS, NRAV, NRBF2, NRBP1, NRDC, NRDE2, NRF1, NRL, NRN1, NRSN2, NRSN2-AS1, NSA2,
NSD2, NSD3, NSDHL, NSFL1C, NSL1, NSMAF, NSMCE1, NSMCE1-DT, NSMCE2, NSMCE3, NSMCE4A, NSRP1, NSUN4, NSUN5, NSUN6, NT5C3A, NT5DC1, NT5DC3, NTAN1, NTHL1, NTMT1, NUB1, NUBP1, NUBP2, NUBPL,
NUCB1, NUCB2, NUCKS1, NUCLEOLIN, NUDC, NUDCD1, NUDCD2, NUDCD3, NUDT1, NUDT13, NUDT15, NUDT16, NUDT16-DT, NUDT16L1, NUDT18, NUDT2, NUDT21, NUDT22, NUDT3, NUDT5, NUDT7, NUDT9, NUF2, NUFIP1, NUFIP2,
NUMA1, NUP133, NUP153, NUP155, NUP160, NUP188, NUP205, NUP214, NUP35, NUP37, NUP42, NUP43, NUP50, NUP50-DT, NUP54, NUP58, NUP62, NUP85, NUP93, NUP93-DT, NUP98, NUS1, NUSAP1, NUTF2, NUTM1,
NVL, NXF1, NXN, NXPE3, NXT1, OARD1, OASL, OAT, OAZ1, OCEL1, ODAD1, ODAD3, ODAD4, ODF2, ODF2L, ODR4, OFD1, OGA, OGDH, OGDHL, OGFOD1, OGFOD2, OGFOD3, OIP5, OLA1,
ONECUT2, OPA1, OPA3, OPN3, OR7E14P, ORAI1, ORC1, ORC2, ORC3, ORC4, ORC5, ORMDL1, ORMDL2, ORMDL3, OS9, OSBP, OSBP2, OSBPL11, OSBPL8, OSBPL9, OSCAR, OSCP1, OSER1, OSER1-DT, OSGEP,
OSGIN1, OSGIN2, OST4, OSTF1, OSTM1, OTUB1, OTUD1, OTUD3, OTUD4, OTUD5, OTUD6B, OTUD6B-AS1, OTUD7A, OTUD7B, OTULIN, OTULIN-DT, OVCA2, OXLD1, OXNAD1, OXSM, OXSR1, P2RX4, P4HA1, P4HA2, P4HB,
PA2G4, PAAF1, PABIR1, PABPC1, PABPC4, PABPN1, PACC1, PACRG, PACRGL, PACSIN2, PAF1, PAFAH1B1, PAFAH1B2, PAFAH1B3, PAFAH2, PAH, PAIP1, PAIP2, PAK2, PALB2, PAN2, PAN3, PANK2, PANK3, PANK4,
PANX1, PAPOLA, PAPSS1, PAQR3, PAQR4, PARAIL, PARD6A, PARD6B, PARG, PARGP1, PARK7, PARL, PARN, PARP1, PARP11, PARP16, PARP2, PARP6, PARP8, PARPBP, PARS2, PASK, PATL1, PATL1-DT, PATZ1,
PAWRP1, PAXBP1, PAXBP1-AS1, PBK, PBRM1, PBX1, PBX3, PBX4, PC, PCAT7, PCBD2, PCBP1, PCBP1-AS1, PCBP2, PCBP4, PCCA, PCDH9, PCED1A, PCGF1, PCID2, PCIF1, PCLAF, PCLO, PCM1, PCMT1,
PCMTD2, PCNA, PCNP, PCNT, PCNX3, PCNX4, PCNX4-DT, PCSK1, PCSK4, PCSK7, PCSK9, PCYT1A, PDCD10, PDCD11, PDCD2, PDCD2L, PDCD5, PDCD6, PDCD6IPP2, PDCD7, PDCL, PDCL3, PDE11A, PDE6D, PDE7A,
PDE8A, PDF, PDGFB, PDHA1, PDHB, PDHX, PDIA3, PDIA4, PDIA5, PDIA6, PDIK1L, PDK1, PDK2, PDK3, PDP1, PDPK1, PDPR, PDPR2P, PDRG1, PDS5A, PDS5B, PDXDC1, PDXDC2P, PDXDC2P-NPIPB14P, PDXP,
PDXP-DT, PDZD11, PDZD8, PEAK1, PEDS1, PEDS1-UBE2V1, PEF1, PELI1, PELI3, PELP1, PELP1-DT, PEMT, PER1, PER2, PER3, PES1, PET100, PET117, PEX1, PEX10, PEX11G, PEX12, PEX13, PEX14, PEX16,
PEX19, PEX2, PEX26, PEX3, PEX6, PFAS, PFDN1, PFDN2, PFDN4, PFDN5, PFDN6, PFKFB4, PFKL, PFKM, PFN2, PFN4, PGAM1, PGAM5, PGAP2, PGAP3, PGAP4, PGBD2, PGBD4, PGD, PGGT1B,
PGK1, PGLS, PGLS-DT, PGM3, PGP, PGPEP1, PGRMC2, PGS1, PHAF1, PHAX, PHB1, PHB2, PHC3, PHF1, PHF10, PHF12, PHF13, PHF14, PHF19, PHF20, PHF20L1, PHF23, PHF3, PHF5A, PHF6,
PHF7, PHF8, PHIP, PHKA2, PHKB, PHKG2, PHLDA1, PHLDA1-AS1, PHLPP1, PHOSPHO2, PHPT1, PHRF1, PHTF1, PHTF2, PHYKPL, PI4K2A, PI4KA, PIAS1, PIAS2, PIAS4, PIBF1, PICALM, PICK1, PIDD1, PIERCE1,
PIERCE2, PIGA, PIGB, PIGBOS1, PIGC, PIGG, PIGH, PIGL, PIGO, PIGP, PIGS, PIGT, PIGU, PIGW, PIH1D1, PIK3C2A, PIK3IP1, PIK3R3, PIKFYVE, PIM1, PIMREG, PIN1, PIN1-DT, PINX1, PIP4K2A,
PIP4K2B, PIP4K2C, PIP4P1, PIPOX, PISD, PITPNA, PITPNA-AS1, PITPNB, PITRM1, PIWIL4, PJA2, PJVK, PKD1, PKD1P6, PKIB, PKLR, PKM, PKMYT1, PKN2, PKNOX1, PKP2, PKP4, PLA2G12A, PLA2G15, PLA2G4E-AS1,
PLA2G6, PLAA, PLAC8, PLAG1, PLAGL2, PLBD1, PLCB2, PLCG1, PLD1, PLD3, PLD6, PLEC, PLEKHA1, PLEKHA8, PLEKHB2, PLEKHF2, PLEKHG2, PLEKHG4, PLEKHG6, PLEKHH3, PLEKHJ1, PLEKHM1, PLEKHM1P1, PLEKHM3, PLEKHO2,
PLGRKT, PLIN2, PLK1, PLK2, PLK3, PLOD1, PLOD2, PLOD3, PLPBP, PLS1, PLSCR1, PLXDC1, PMEL, PMEPA1, PMPCA, PMPCB, PMS1, PMS2, PMS2CL, PMS2P3, PMS2P4, PNISR, PNKD, PNKP, PNN,
PNO1, PNP, PNPLA6, PNPLA8, PNPO, PNPT1, PNRC1, PNRC1-DT, PNRC2, POC1A, POC5, PODXL2, POFUT1, POFUT3, POFUT4, POGK, POGLUT1, POGLUT2, POLA1, POLA2, POLB, POLD1, POLD2, POLD3, POLD4,
POLDIP2, POLE, POLE2, POLE3, POLE4, POLG, POLG-DT, POLG2, POLH, POLI, POLK, POLN, POLQ, POLR1A, POLR1B, POLR1C, POLR1E, POLR1F, POLR1H, POLR1HASP, POLR2B, POLR2C, POLR2D, POLR2G, POLR2I
